Gene list: 14683528-Table2a
Species: Homo sapiens
Database: Harmonizome dataset GeneSigDB Published Gene Signatures
Study: PMID:14683528
Link: http://genesigdb.org/genesigdb/signaturedetail.jsp?signatureId=14683528-Table2a
Set type: PubMedID
Association: gene-PubMedID associations by PubMedID of publication reporting gene signature
Measurement: association by data aggregation

Genes (12):
- CHORDC1 (cysteine and histidine rich domain containing 1)
- RAB29 (RAB29, member RAS oncogene family)
- ATP5PB (ATP synthase peripheral stalk-membrane subunit b)
- DDX24 (DEAD-box helicase 24)
- ZKSCAN1 (zinc finger with KRAB and SCAN domains 1)
- AKR1C3 (aldo-keto reductase family 1 member C3)
- XPA (XPA, DNA damage recognition and repair factor)
- TAF13 (TATA-box binding protein associated factor 13)
- GTF2F2 (general transcription factor IIF subunit 2)
- NNT (nicotinamide nucleotide transhydrogenase)
- NUP58 (nucleoporin 58)
- CPS1 (carbamoyl-phosphate synthase 1)
